microRNA set: triglyceride biosynthetic process (GO:0019432)
Species: Homo sapiens
Database: miEAA, GO Annotations indirect mature

microRNAs (343):
hsa-let-7a-5p, hsa-let-7b-5p, hsa-let-7c-5p, hsa-let-7d-5p, hsa-let-7e-5p, hsa-let-7f-5p, hsa-let-7g-5p, hsa-let-7i-5p, hsa-miR-1-3p, hsa-miR-101-3p, hsa-miR-106b-5p, hsa-miR-10a-5p, hsa-miR-10b-5p, hsa-miR-122-5p, hsa-miR-1224-3p, hsa-miR-1226-3p, hsa-miR-1227-3p, hsa-miR-1228-3p, hsa-miR-122b-3p, hsa-miR-1237-5p, hsa-miR-124-3p, hsa-miR-1245a, hsa-miR-1247-3p, hsa-miR-125a-5p, hsa-miR-125b-5p,
hsa-miR-1260a, hsa-miR-1260b, hsa-miR-1267, hsa-miR-128-3p, hsa-miR-1285-3p, hsa-miR-1289, hsa-miR-129-5p, hsa-miR-1296-3p, hsa-miR-1297, hsa-miR-1304-5p, hsa-miR-1307-3p, hsa-miR-130b-3p, hsa-miR-130b-5p, hsa-miR-132-3p, hsa-miR-1343-3p, hsa-miR-1343-5p, hsa-miR-143-5p, hsa-miR-149-5p, hsa-miR-150-5p, hsa-miR-155-5p, hsa-miR-16-5p, hsa-miR-17-5p, hsa-miR-181a-5p, hsa-miR-183-5p, hsa-miR-186-3p,
hsa-miR-193b-3p, hsa-miR-194-3p, hsa-miR-196a-3p, hsa-miR-197-3p, hsa-miR-1976, hsa-miR-19a-3p, hsa-miR-19b-3p, hsa-miR-203a-3p, hsa-miR-203b-3p, hsa-miR-205-3p, hsa-miR-20a-5p, hsa-miR-20b-5p, hsa-miR-21-3p, hsa-miR-21-5p, hsa-miR-2113, hsa-miR-212-5p, hsa-miR-216a-3p, hsa-miR-218-5p, hsa-miR-2278, hsa-miR-23a-5p, hsa-miR-23b-5p, hsa-miR-24-3p, hsa-miR-2467-5p, hsa-miR-25-5p, hsa-miR-26a-5p,
hsa-miR-26b-5p, hsa-miR-27a-3p, hsa-miR-27b-3p, hsa-miR-3065-3p, hsa-miR-30a-3p, hsa-miR-30a-5p, hsa-miR-30b-5p, hsa-miR-30c-5p, hsa-miR-30d-3p, hsa-miR-30d-5p, hsa-miR-30e-3p, hsa-miR-30e-5p, hsa-miR-3133, hsa-miR-3135b, hsa-miR-3140-5p, hsa-miR-3145-5p, hsa-miR-3156-3p, hsa-miR-3160-3p, hsa-miR-3176, hsa-miR-3178, hsa-miR-3180, hsa-miR-3180-3p, hsa-miR-3187-5p, hsa-miR-3188, hsa-miR-3190-5p,
hsa-miR-3194-3p, hsa-miR-3196, hsa-miR-3198, hsa-miR-320e, hsa-miR-335-5p, hsa-miR-339-5p, hsa-miR-345-3p, hsa-miR-3609, hsa-miR-3616-5p, hsa-miR-3620-3p, hsa-miR-3650, hsa-miR-3652, hsa-miR-3663-5p, hsa-miR-3664-3p, hsa-miR-3667-5p, hsa-miR-367-5p, hsa-miR-3680-5p, hsa-miR-3681-3p, hsa-miR-3686, hsa-miR-3689a-5p, hsa-miR-3689b-5p, hsa-miR-3689d, hsa-miR-3689e, hsa-miR-3689f, hsa-miR-3692-5p,
hsa-miR-3714, hsa-miR-371a-5p, hsa-miR-371b-5p, hsa-miR-372-5p, hsa-miR-373-5p, hsa-miR-377-5p, hsa-miR-3922-3p, hsa-miR-3926, hsa-miR-3927-3p, hsa-miR-3940-3p, hsa-miR-3960, hsa-miR-3975, hsa-miR-411-5p, hsa-miR-423-5p, hsa-miR-4252, hsa-miR-4267, hsa-miR-4279, hsa-miR-4284, hsa-miR-4292, hsa-miR-4294, hsa-miR-4301, hsa-miR-4308, hsa-miR-4309, hsa-miR-4316, hsa-miR-4319,
hsa-miR-432-3p, hsa-miR-432-5p, hsa-miR-4328, hsa-miR-4421, hsa-miR-4423-5p, hsa-miR-4430, hsa-miR-4438, hsa-miR-4447, hsa-miR-4451, hsa-miR-4458, hsa-miR-4463, hsa-miR-4465, hsa-miR-4467, hsa-miR-4468, hsa-miR-4472, hsa-miR-4476, hsa-miR-4480, hsa-miR-4486, hsa-miR-4488, hsa-miR-4494, hsa-miR-4500, hsa-miR-4501, hsa-miR-450b-3p, hsa-miR-4511, hsa-miR-4519,
hsa-miR-4524a-3p, hsa-miR-4524b-3p, hsa-miR-4537, hsa-miR-4539, hsa-miR-455-3p, hsa-miR-455-5p, hsa-miR-4633-3p, hsa-miR-4638-5p, hsa-miR-4660, hsa-miR-4661-5p, hsa-miR-4666a-5p, hsa-miR-4687-5p, hsa-miR-4695-3p, hsa-miR-4697-5p, hsa-miR-4701-5p, hsa-miR-4708-3p, hsa-miR-4713-3p, hsa-miR-4715-3p, hsa-miR-4720-3p, hsa-miR-4722-3p, hsa-miR-4725-5p, hsa-miR-4727-5p, hsa-miR-4731-5p, hsa-miR-4732-3p, hsa-miR-4735-5p,
hsa-miR-4757-5p, hsa-miR-4763-5p, hsa-miR-4769-3p, hsa-miR-4775, hsa-miR-4793-3p, hsa-miR-4794, hsa-miR-4795-5p, hsa-miR-4802-3p, hsa-miR-4804-3p, hsa-miR-483-3p, hsa-miR-484, hsa-miR-485-5p, hsa-miR-489-3p, hsa-miR-498-5p, hsa-miR-5001-3p, hsa-miR-5004-3p, hsa-miR-500b-3p, hsa-miR-5010-3p, hsa-miR-504-3p, hsa-miR-508-5p, hsa-miR-5089-5p, hsa-miR-511-3p, hsa-miR-513a-5p, hsa-miR-514a-3p, hsa-miR-514b-3p,
hsa-miR-5189-3p, hsa-miR-5189-5p, hsa-miR-5197-3p, hsa-miR-519d-3p, hsa-miR-520a-5p, hsa-miR-520g-3p, hsa-miR-520h, hsa-miR-525-5p, hsa-miR-532-3p, hsa-miR-544a, hsa-miR-548ah-5p, hsa-miR-548az-5p, hsa-miR-548q, hsa-miR-548s, hsa-miR-548t-5p, hsa-miR-5571-5p, hsa-miR-5582-5p, hsa-miR-5586-3p, hsa-miR-5589-5p, hsa-miR-5691, hsa-miR-5693, hsa-miR-5694, hsa-miR-5698, hsa-miR-5699-3p, hsa-miR-573,
hsa-miR-589-3p, hsa-miR-590-3p, hsa-miR-605-3p, hsa-miR-6071, hsa-miR-6086, hsa-miR-612, hsa-miR-6128, hsa-miR-6131, hsa-miR-6134, hsa-miR-616-5p, hsa-miR-619-5p, hsa-miR-626, hsa-miR-627-3p, hsa-miR-638, hsa-miR-6499-3p, hsa-miR-6500-5p, hsa-miR-6501-3p, hsa-miR-6501-5p, hsa-miR-6504-3p, hsa-miR-6506-5p, hsa-miR-6512-3p, hsa-miR-6513-3p, hsa-miR-6514-5p, hsa-miR-6516-5p, hsa-miR-656-5p,
hsa-miR-658, hsa-miR-661, hsa-miR-664a-5p, hsa-miR-670-5p, hsa-miR-6720-5p, hsa-miR-6727-3p, hsa-miR-6738-3p, hsa-miR-6742-3p, hsa-miR-6744-3p, hsa-miR-6747-3p, hsa-miR-6765-3p, hsa-miR-6777-3p, hsa-miR-6777-5p, hsa-miR-6778-3p, hsa-miR-6783-3p, hsa-miR-6791-3p, hsa-miR-6791-5p, hsa-miR-6799-5p, hsa-miR-6805-3p, hsa-miR-6807-5p, hsa-miR-6813-3p, hsa-miR-6816-5p, hsa-miR-6817-5p, hsa-miR-6823-5p, hsa-miR-6829-3p,
hsa-miR-6831-5p, hsa-miR-6832-5p, hsa-miR-6836-3p, hsa-miR-6838-3p, hsa-miR-6843-3p, hsa-miR-6846-5p, hsa-miR-6848-3p, hsa-miR-6848-5p, hsa-miR-6849-3p, hsa-miR-6852-5p, hsa-miR-6858-3p, hsa-miR-6860, hsa-miR-6871-3p, hsa-miR-6871-5p, hsa-miR-6874-5p, hsa-miR-6876-3p, hsa-miR-6876-5p, hsa-miR-6878-3p, hsa-miR-6880-5p, hsa-miR-6884-5p, hsa-miR-6885-3p, hsa-miR-6889-5p, hsa-miR-7113-3p, hsa-miR-7151-3p, hsa-miR-744-3p,
hsa-miR-766-3p, hsa-miR-769-3p, hsa-miR-769-5p, hsa-miR-7703, hsa-miR-7854-3p, hsa-miR-8055, hsa-miR-8062, hsa-miR-8072, hsa-miR-8076, hsa-miR-8079, hsa-miR-873-5p, hsa-miR-892b, hsa-miR-92a-3p, hsa-miR-93-3p, hsa-miR-93-5p, hsa-miR-939-3p, hsa-miR-939-5p, hsa-miR-98-5p
